Gene set: apex1
Species: Homo sapiens
Database: Harmonizome dataset GeneRIF Biological Term Annotations
Description: APEX nuclease (multifunctional DNA repair enzyme) 1. Apurinic/apyrimidinic (AP) sites occur frequently in DNA molecules by spontaneous hydrolysis, by DNA damaging agents or by DNA glycosylases that remove specific abnormal bases. AP sites are pre-mutagenic lesions that can prevent normal DNA replication so the cell contains systems to identify and repair such sites. Class II AP endonucleases cleave the phosphodiester backbone 5' to the AP site. This gene encodes the major AP endonuclease in human cells. Splice variants have been found for this gene; all encode the same protein. [provided by RefSeq, Jul 2008] (NCBI Entrez Gene Database, 328)
Set type: biological term
Association: gene-biological term associations from literature-supported statements describing functions of genes
Measurement: association by literature curation

Genes (14):
- APEX1 (apurinic/apyrimidinic endodeoxyribonuclease 1)
- APOD (apolipoprotein D)
- BRCA2 (BRCA2 DNA repair associated)
- CYP11B2 (cytochrome P450 family 11 subfamily B member 2)
- ERCC2 (ERCC excision repair 2, TFIIH core complex helicase subunit)
- MAPK1 (mitogen-activated protein kinase 1)
- MAPK3 (mitogen-activated protein kinase 3)
- MGMT (O-6-methylguanine-DNA methyltransferase)
- MLH1 (mutL homolog 1)
- OGG1 (8-oxoguanine DNA glycosylase)
- PARP1 (poly(ADP-ribose) polymerase 1)
- RAD51 (RAD51 recombinase)
- XRCC1 (X-ray repair cross complementing 1)
- XRCC3 (X-ray repair cross complementing 3)
